MP:0006086 decreased body mass index
Mus musculus, Enrichr library MGI Mammalian Phenotype 2017

Set type: genes associated with a phenotype

Genes (16):
Sdc3, Gnas, Enam, Samd4, Pparg, Gpd2, Prcp, Cisd2, Ptp4a3, Slc2a4, Htr2c, Twsg1, Gatm, Smc6, Prep, Pfas
